regulation of systemic arterial blood pressure
Rattus norvegicus, Gene Ontology annotations

The process that modulates the force with which blood travels through the systemic arterial circulatory system. The process is controlled by a balance of processes that increase pressure and decrease pressure.

Identifier: GO:0003073
Parent terms: is a regulation of blood pressure
Child terms with annotated genes: nervous system process involved in regulation of systemic arterial blood pressure (23); regulation of systemic arterial blood pressure mediated by a chemical signal (59); renal system process involved in regulation of systemic arterial blood pressure (11); positive regulation of systemic arterial blood pressure (25); negative regulation of systemic arterial blood pressure (36); regulation of renin secretion into blood stream (6)
Aspect: biological process
Evidence codes: IBA biological aspect of ancestor; IDA direct assay; IEA electronic annotation; IMP mutant phenotype; ISO sequence orthology

Genes annotated directly (8):
- Adamts16 (ADAM metallopeptidase with thrombospondin type 1 motif, 16): involved in, IMP PMID:23185005
- Adm (adrenomedullin): involved in, IBA; ISO
- Ddah1 (dimethylarginine dimethylaminohydrolase 1): involved in, IEA; ISO
- Gsk3a (glycogen synthase kinase 3 alpha): involved in, ISO
- Mir29b-3 (microRNA mir-29b-3): involved in, IMP PMID:29374012
- Mir29b1 (microRNA 29b-1): involved in, IMP PMID:29374012
- Mir29b2 (microRNA 29b-2): involved in, IMP PMID:29374012
- Postn (periostin): involved in, IDA PMID:15381649

Genes annotated directly: involved in, IBA (14):
- Klk1c9 (kallikrein 1-related peptidase C9)
- Klk1c6 (kallikrein 1-related peptidase C6)
- ENSRNOG00000066972
- Klk1c3 (kallikrein 1-related peptidase C3)
- Klk1c12 (kallikrein 1-related peptidase C12)
- Klk5l1 (kallikrein related-peptidase 5 like 1)
- Adm2 (adrenomedullin 2)
- Klk1c10 (kallikrein 1-related peptidase C10)
- Klk1 (kallikrein 1)
- Klk1c8 (kallikrein 1-related peptidase C8)
- ENSRNOG00000069479
- Klk1b3 (kallikrein 1-related peptidase B3)
- Klk1c2 (kallikrein 1-related peptidase C2)
- Klk1c4 (kallikrein 1-related peptidase C4)

Genes annotated directly: acts upstream of or within, ISO (7):
- Ncald (neurocalcin delta)
- Gja5 (gap junction protein, alpha 5)
- Plcb3 (phospholipase C beta 3)
- Ar (androgen receptor)
- Kcnk6 (potassium two pore domain channel subfamily K member 6)
- Fshr (follicle stimulating hormone receptor)
- Slc4a5 (solute carrier family 4 member 5)

Further genes annotated to more specific terms (104):
Ace Ace2 Ace3 Adora1 Adra1a Adra1b Adra1d Adrb1 Adrb2 Adrb3 Agt Agtr1a Agtr1b Agtr2 Ahr Anpep Arhgap42 Asic2 Atp6ap2 Avp Avpr1a Avpr1b Avpr2 Bbs4 Bmpr2
Calca Camk2n1 Cartpt Cd36 Cd36l1 Chrm3 Chrna7 Comt Corin Cpa3 Crh Cyba Cyp11b3 Drd2 Drd3 Drd5 Ece1 Edn1 Edn2 Edn3 Ednrb Eng Enpep F2r F2rl1
G6pd Gpr37l1 Hsd11b2 Ier3 Kcnk3 Kcnn4 Kdr Kl LOC134486712 Manf Mas1 Mecp2 Mif Mme Mrgprd Nav2 Ndst2 Nedd4l Nkx2-1 Nmu Nos3 Nox1 Nppa Nppb Nr2f2
Nr3c2 Ntsr1 Olr59 P2rx2 Pcsk5 Pde1c Piezo2 Prcp Prep Ptpn1 Rarres2 Rasl10b Ren Rhoa Rps6ka2 Rrad Serpinf2 Slc2a5 Smtn Sod2 Sucnr1 Tac1 Tac4 Tacr1 Tnf
Tnni3 Tpm1 Trpv1 Wnk1
